Organism: Homo sapiens
Source: Harmonizome dataset GO Cellular Component Annotations 2023
Set type: cellular component
Association: gene-cellular component associations from curated gene annotations
Measurement: association by literature curation

Genes (52):
- ATL1 (atlastin GTPase 1)
- ATP2C1 (ATPase secretory pathway Ca2+ transporting 1)
- B3GALT6 (beta-1,3-galactosyltransferase 6)
- B4GALT1 (beta-1,4-galactosyltransferase 1)
- GCC1 (GRIP and coiled-coil domain containing 1)
- GCNT1 (glucosaminyl (N-acetyl) transferase 1)
- GGTA1 (glycoprotein alpha-galactosyltransferase 1 (inactive))
- GOLGA2 (golgin A2)
- GOLGA5 (golgin A5)
- GOLGA6A (golgin A6 family member A)
- GOLGA6B (golgin A6 family member B)
- GOLGA6C (golgin A6 family member C)
- GOLGA8A (golgin A8 family member A)
- GOLGA8CP (golgin A8 family member C, pseudogene)
- GOLGA8DP (golgin A8 family member D, pseudogene)
- GOLGA8G (golgin A8 family member G)
- GOLGA8H (golgin A8 family member H)
- GOLGA8IP (golgin A8 family member I, pseudogene)
- GOLGA8J (golgin A8 family member J)
- GOLGA8K (golgin A8 family member K)
- GOLGA8M (golgin A8 family member M)
- GOLGA8N (golgin A8 family member N)
- GOLGA8O (golgin A8 family member O)
- GOLGA8Q (golgin A8 family member Q)
- GOLGA8S (golgin A8 family member S)
- GOLGA8T (golgin A8 family member T)
- GOLPH3 (golgi phosphoprotein 3)
- GOLPH3L (golgi phosphoprotein 3 like)
- GOLT1A (golgi transport 1A)
- GOSR1 (golgi SNAP receptor complex member 1)
- GPHRA (golgi pH regulator A)
- GPHRB (golgi pH regulator B)
- HID1 (HID1 domain containing)
- HLA-A (major histocompatibility complex, class I, A)
- LLGL1 (LLGL scribble cell polarity complex component 1)
- LYSET (lysosomal enzyme trafficking factor)
- MAN2A1 (mannosidase alpha class 2A member 1)
- NECAB3 (N-terminal EF-hand calcium binding protein 3)
- RAB21 (RAB21, member RAS oncogene family)
- RAB30 (RAB30, member RAS oncogene family)
- RAB34 (RAB34, member RAS oncogene family)
- SGMS1 (sphingomyelin synthase 1)
- SLC10A7 (solute carrier family 10 member 7)
- SORL1 (sortilin related receptor 1)
- STX16 (syntaxin 16)
- TMEM115 (transmembrane protein 115)
- TMEM59 (transmembrane protein 59)
- TMEM87A (transmembrane protein 87A)
- XYLT1 (xylosyltransferase 1)
- YIPF1 (Yip1 domain family member 1)
- YIPF2 (Yip1 domain family member 2)
- YIPF6 (Yip1 domain family member 6)

Set: Golgi cisterna
Any of the thin, flattened membrane-bounded compartments that form the central portion of the Golgi complex. (Gene Ontology, GO_0031985)
Link: http://amigo.geneontology.org/amigo/term/GO:0031985
